Phenotype: lateral line ganglion
Species: Danio rerio
Database: ZFIN single-gene phenotypes, by affected structure or process
Description: Ganglion that develops from a cranial ectodermal placode and contains sensory neurons that innervate a lateral line.
Identifier: ZFA:0000120
Synonyms: lateral line ganglia; llg
Parent terms: is a cranial ganglion; part of lateral line system
Child terms with annotated genes: posterior lateral line ganglion (24); anterior lateral line ganglion (4); middle lateral line ganglion (1)
Aspect: zebrafish anatomy

Genes whose perturbation gives this phenotype (2):
- coasy (Coenzyme A synthase): (decreased distribution) AB + MO1-coasy ZDB-PUB-161129-5
- ezh2 (enhancer of zeste 2 polycomb repressive complex 2 subunit): (absent) ezh2<hu5670/hu5670> ZDB-PUB-190907-2

Further genes annotated to more specific terms (25):
adgrg6, cdh6, cntn2, cxcl12a, disc1, dla, dlb, dld, elmo1, foxd3, foxi1, mapk8ip3, mib1, myo10l1, ndrg4, neurog1, oxr1b, pla2g6, rac1a, ret, rgs4, rnf152, slc7a6os, spi1b, vezt
